# Fraser syndrome 3

Organism: Drosophila melanogaster
Source: Alliance of Genome Resources disease annotations
Evidence codes: IEA electronic annotation

A Fraser syndrome that has material basis in homozygous or compound heterozygous mutation in the GRIP1 gene on chromosome 12q14.3.

Associated genes (1):
- Grip (Glutamate receptor interacting protein): implicated via orthology, IEA based on GRIP1 (Hsa)

Identifier: DOID:0111406
Synonyms: FRASRS3
Parent terms: is a Fraser syndrome
